GO term: N-acylneuraminate-9-phosphatase activity
Species: Mus musculus
Database: Gene Ontology annotations
Description: Catalysis of the reaction: N-acylneuraminate 9-phosphate + H2O = N-acylneuraminate + phosphate.
Identifier: GO:0050124
Parent terms: is a phosphatase activity
Aspect: molecular function
Evidence codes: IBA biological aspect of ancestor; IEA electronic annotation; ISO sequence orthology; ISS sequence or structural similarity

Genes annotated directly (1):
- Nanp (N-acetylneuraminic acid phosphatase): enables, IEA; ISS; IBA; ISO; 1 more
